glutamate-cysteine ligase complex
Schizosaccharomyces pombe, Gene Ontology annotations

An enzyme complex that catalyzes the ligation of L-glutamate to L-cysteine, forming gamma-L-glutamyl-L-cysteine.

Identifier: GO:0017109
Synonyms: gamma-glutamylcysteine synthetase complex
Parent terms: is a catalytic complex; part of cytoplasm
Aspect: cellular component
Evidence codes: IBA biological aspect of ancestor

Genes annotated directly (2):
- gcs2 (glutamate-cysteine ligase regulatory subunit Gcs2): part of, IBA
- gcs1 (glutamate-cysteine ligase Gcs1): part of, IBA
